# Orbital separation diminished

Organism: Homo sapiens
Source: DisGeNET, all sources
Class: Finding

Score 0.1 to 0.3 (89):
ARCN1, DYRK1A, ERCC2, ERCC3, EVC, FGF8, FGFR1, FGFR3, FGFR2, GAS1, GJA1, GLI2, GTF2E2, HNRNPH2, LIG4, NDP, NODAL, OPHN1, OTX2, PAH, PTCH1, ALDH18A1, QARS1, RPL5, SHH,
SIX3, SRC, STIM1, CRIPTO, TGIF1, TWIST1, XRCC4, ZIC2, RNF113A, USP9X, LAGE3, TRRAP, DPM2, FOXH1, AP3D1, TRIP12, EFTUD2, RECQL4, MPDU1, HUWE1, SLC35A1, WDR4, SEPTIN9, SRCAP, RAB3GAP1,
CNOT1, SHPK, RAB3GAP2, RTTN, DLL1, CDON, TPRKB, IFT52, RLIM, NIN, SUFU, NDE1, NSUN2, MKS1, MSTO1, CHD7, OSGEP, PACS1, NUP133, IFT122, NUP107, ARID1B, WDR35, EPG5, WDR19,
ASXL3, BLTP1, GPT2, WDR73, DISP1, IFT43, TP53RK, PROKR2, EVC2, MPLKIP, GSC, FREM1, DIPK1A, GTF2H5

UMLS: C0424711
